protein localization to microtubule
Macaca mulatta, Gene Ontology annotations

A process in which a protein is transported to, or maintained at, a microtubule.

Identifier: GO:0035372
Synonyms: protein localisation to microtubule
Parent terms: is a protein localization to microtubule cytoskeleton
Child terms with annotated genes: protein localization to spindle microtubule (2); protein localization to microtubule end (3); protein localization to cytoplasmic microtubule (2)
Aspect: biological process
Evidence codes: IBA biological aspect of ancestor; IEA electronic annotation

Genes annotated directly (3):
- MAPRE1 (microtubule associated protein RP/EB family member 1): involved in, IBA; IEA
- MAPRE2 (microtubule associated protein RP/EB family member 2): involved in, IBA
- MID2 (midline 2): involved in, IEA; IBA

Genes annotated directly: involved in, IEA (4):
- KIF20B (kinesin family member 20B)
- DIAPH1 (diaphanous related formin 1)
- MID1 (midline 1)
- CHAMP1 (chromosome alignment maintaining phosphoprotein 1)

Further genes annotated to more specific terms (4):
- ABL1 (ABL proto-oncogene 1, non-receptor tyrosine kinase)
- GAS2L1 (growth arrest specific 2 like 1)
- GAS2L2 (growth arrest specific 2 like 2)
- HNRNPU (heterogeneous nuclear ribonucleoprotein U)
